# cytosolic ribosome (GO:0022626)

Organism: Rattus norvegicus
Source: miEAA, GO Annotations indirect mature

microRNAs (1):
rno-miR-423-3p
